SLC43A3 (Homo sapiens): relations recorded in MSigDB transcription factor motif sets

SLC43A3 has its expression controlled by HNF1A; LEF1; MYOD1; PBX1; PITX2; REPIN1.